# FT-1518

Organism: Homo sapiens
Source: Probes & Drugs

Targets (5):
- MTOR (mechanistic target of rapamycin kinase): biochemical pActivity 9.07
- PIK3C3 (phosphatidylinositol 3-kinase catalytic subunit type 3): biochemical pActivity 5.08
- PIK3CA (phosphatidylinositol-4,5-bisphosphate 3-kinase catalytic subunit alpha): biochemical pActivity 5.57
- PIK3CB (phosphatidylinositol-4,5-bisphosphate 3-kinase catalytic subunit beta): biochemical pActivity 4.7
- PIK3CG (phosphatidylinositol-4,5-bisphosphate 3-kinase catalytic subunit gamma): biochemical pActivity 4.66
